Organism: Homo sapiens
Source: ChEA3 tissue library, cervix
Content: genes co-expressed with the factor in samples of this tissue

Co-expressed genes (300):
DKK3, ZSCAN23, SRPX, PCDHGB5, LPAR1, EVC2, PKIA, CYYR1, SGCB, CCDC8, PCDHGA7, HS3ST3A1, PCDHGB3, ZNF214, ANTXR2, ZNF606, SYT1, CDH20, BMPR2, TSPYL5, MMP14, PRKG2, GAS2, PCDHGA11, RND3,
SFRP1, EHD3, MIMS2, TRAM1L1, LCA5, H2BW2, SRPX2, PCDHGC3, GPRASP2, RAB23, DZIP1, CDH13, TMX4, PCDHGB4, CCIN, FNDC4, CORO2B, NR0B1, TPST1, TCAF1, RAB9B, TENM4, PDGFC, MYO1D, MMP16,
SMIM43, KLHL4, KIF3C, TWSG1, EDNRA, CLDN11, PCDHGA2, GPR161, PCDHGB7, WWTR1, ZNF354C, LL0XNC01-240C2.1, SLC2A12, LL0XNC01-116E7.1, PCDHGA4, RET, MAPK10, RIN2, PTGFR, ZNF436, SEMA3C, EEA1, SEPTIN11, NIPAL2, PDPN,
TRPC1, MAGEH1, CTSO, ZBTB38, TMEM200A, ARMCX1, TMSB15A, TCEAL2, PLPP4, HFM1, FAM162B, MAP10, PCDHA3, RNF146, PCDHGA3, PCDHB3, DKK1, MAP4K5, RP11-798K23.5, EIF4A2P1, RNF144A, AC009237.11, ADD1, LRRC66, NTM,
C12orf75, ZMYND11, MTCL3, PTPN13, DNAI3, FAM114A1, MAP1A, FAP, TPT1, HEPH, KCND2, CNTNAP3P1, CCNG2, PAMR1, MICU3, DPYSL3, ZNF454, SERINC1, PTGDR, CALD1, NDN, PRXL2A, ACVR1C, CDO1, CCDC184,
MMP2, PCDHGA12, MAGED4, STON1, PCDHB6, RCBTB1, KCNK2, DOK5, MSANTD3-TMEFF1, ZFP28, SCARB2, RFX8, MAP4K4, CTSK, GTF2IP4, PKD2, ZNF879, LUM, S1PR1, ATP5PBP5, METTL24, KCTD8, DCN, EMILIN1, HOXD12,
RSPO1, LRCH2, VAT1L, AMIGO2, PRKAR1A, COL14A1, PCDHA2, GPR176, CSRNP3, SPON2, BRINP1, PCDHGB2, CCDC178, OLFML3, CNRIP1, PRDM8, AK3, LOC100421166, SGIP1, TMEM132D, PCDHA7, TSHZ3, PKIG, PTPN21, MAP6,
SPHKAP, LHFPL6, GNA14, TMEM35A, SPATA18, WBP1L, EPS8, KIAA1755, CTHRC1, CLIC4, PRR16, RNF11, HOXD13, DCAF12L2, COL24A1, DEPP1, TMEFF1, PRRX1, UBE2E3, CPXM1, WNT2, TCEAL7, PCDHGC5, SELENOP, SEPTIN2,
GALNT5, TCF7L1, RPS6KA2, PCDHB5, ANGPTL2, SNX9, LTBP2, SPOCK1, AKAP19, PCDHA6, ITM2B, ETV1, IL13RA2, C8orf48, NLGN1, DPP4, ADH5, RP11-703I16.3, HPSE2, C14orf132, LAYN, SETBP1, OSBPL8, PTN, BEX4,
FAM171A1, MAGED4B, ZNF287, NEFM, UBE2D3P3, CYBRD1, SNAP91, TBC1D3E, C19orf18, NOL4, AMOT, ZMYND12, PDZRN3, TRIM55, PNMA8B, ABCA6, ESM1, POMC, KATNAL1, ADAMTS7, ZC2HC1A, LRRC17, MDK, COL1A2, WT1,
RBM24, CEMIP, LRFN5, C1S, ACSS3, CGGBP1, GNG8, FAM131B, GRIA3, RP11-578F21.10, CNN3, F2R, MOXD1, ADAM33, HYDIN2, CDC50A, IL6ST, THBS2, RP11-137N23.1, GTF2A1L, RBMXP4, PCDHA11, IL33, RGS7, RAD51AP2,
XG, TRHDE, TMEM215, MFGE8, CATSPERT, RXFP1, SLC7A8, GPC6, TMEM204, TMEM252, MXRA8, SLC26A10P, PDGFRA, SLC40A1, TLE1, C1QTNF5, CTTNBP2, MYO5A, SERPINF1, SLC2A10, ZNF502, MEGF10, SEC24D, ISLR, C1R

Transcription factor: ZNF491 (zinc finger protein 491)
